Organism: Rattus norvegicus
Source: Alliance of Genome Resources disease annotations
Evidence codes: IEA electronic annotation

Associated genes (1):
- Krt14 (keratin 14): implicated via orthology, IEA based on KRT14 (Hsa)

Disease: Naegeli-Franceschetti-Jadassohn syndrome
A ectodermal dysplasia characterized by reticulate hyperpigmentation that made fade with age, palmoplantar keratoderma, absence of dermatoglyphics, abnormal sweat function and dental anomalies that has material basis in heterozygous mutation in the KRT14 gene on chromosome 17q21.2.
Identifier: DOID:0111528
Synonyms: Naegeli syndrome; NFJS; NFJ syndrome
Parent terms: is a autosomal dominant disease; is a hypohidrosis; is a ectodermal dysplasia; is a palmoplantar keratosis
